Coffin-Siris syndrome 12
Xenopus laevis, Alliance of Genome Resources disease annotations

A Coffin-Siris syndrome characterized by global developmental delay with variably impaired intellectual development, speech and language delay, and behavioral abnormalities, such as autism or hyperactivity that has material basis in heterozygous mutation in the BICRA gene on chromosome 19q13.33.

Identifier: DOID:0112370
Synonyms: BICRA-RELATED CONDITION; CSS12
Parent terms: is a Coffin-Siris syndrome
Evidence codes: IEA electronic annotation

Associated genes (2):
- bicra.S (BRD4 interacting chromatin remodelling complex associated protein S homeolog): implicated via orthology, IEA based on BICRA (Hsa)
- bicra.L (BRD4 interacting chromatin remodelling complex associated protein L homeolog): implicated via orthology, IEA based on BICRA (Hsa)
